GO term: protein-membrane adaptor activity
Species: Gallus gallus
Database: Gene Ontology annotations
Description: The binding activity of a molecule that brings together a protein or a protein complex with a membrane, either via membrane lipid binding or by interacting with a membrane protein, to establish or maintain the localization of the protein, protein complex or organelle.
Identifier: GO:0043495
Synonyms: protein membrane adaptor; protein membrane adaptor activity
Parent terms: is a protein-macromolecule adaptor activity
Child terms with annotated genes: cytoskeletal protein-membrane anchor activity (6); cytoskeleton-nuclear membrane anchor activity (5)
Aspect: molecular function
Evidence codes: IBA biological aspect of ancestor; IEA electronic annotation; ISS sequence or structural similarity

Genes annotated directly (4):
- ALG14 (ALG14 UDP-N-acetylglucosaminyltransferase subunit): enables, IBA; IEA
- ATG14 (autophagy related 14): enables, IBA; IEA
- MYH9 (myosin, heavy chain 9, non-muscle): enables, IEA; ISS PMID:1912569
- PPP1R19B (protein phosphatase 1 regulatory subunit 19B): enables, IBA; IEA

Genes annotated directly: enables, IBA (36):
- A0A8V0ZDX1
- ACBD3 (acyl-CoA binding domain containing 3)
- AKAP10 (A-kinase anchoring protein 10)
- AMER1 (APC membrane recruitment protein 1)
- AMER2 (APC membrane recruitment protein 2)
- AMER3 (APC membrane recruitment protein 3)
- ATG2A (autophagy related 2A)
- LOC101750973 (SUN domain-containing protein 3-like)
- LOC101751416 (uncharacterized LOC101751416)
- LOC107050168 (SUN domain-containing protein 3-like)
- LOC107055859 (SUN domain-containing protein 3-like)
- LOC107055873 (SUN domain-containing protein 3-like)
- LOC121106505 (sperm-associated antigen 4 protein-like)
- LOC121108352 (sperm-associated antigen 4 protein-like)
- LOC121109782 (SUN domain-containing protein 3-like)
- LOC121109925 (SUN domain-containing protein 3-like)
- LOC121112056 (sperm-associated antigen 4 protein-like)
- LOC769743 (SUN domain-containing protein 3-like)
- LOC770405 (SUN domain-containing protein 3-like)
- LOC776146 (SUN domain-containing protein 3-like)
- NHERF4 (NHERF family PDZ scaffold protein 4)
- PDZK1P1 (PDZ domain containing 1 pseudogene 1)
- PPP1R19L (protein phosphatase 1 regulatory subunit 9 like)
- PPP1R9A (protein phosphatase 1 regulatory subunit 9A)
- SAMD14 (sterile alpha motif domain containing 14)
- SEC16A (SEC16 homolog A, endoplasmic reticulum export factor)
- SEC16B (SEC16 homolog B, endoplasmic reticulum export factor)
- SLC9A3R1 (SLC9A3 regulator 1)
- SLC9A3R2 (SLC9A3 regulator 2)
- SUN1 (Sad1 and UNC84 domain containing 1)
- SUN2 (Sad1 and UNC84 domain containing 2)
- TP53INP1 (tumor protein p53 inducible nuclear protein 1)
- TP53INP2 (tumor protein p53 inducible nuclear protein 2)
- VAPB (VAMP associated protein B and C)
- VPS41 (VPS41 subunit of HOPS complex)
- VPS8 (VPS8 subunit of CORVET complex)

Genes annotated directly: enables, IEA (12):
- CIB1 (calcium and integrin binding family member 1)
- NUP153 (nucleoporin 153)
- AIFM1 (apoptosis inducing factor, mitochondria associated 1)
- PDCD6 (programmed cell death 6)
- HRAS (HRas proto-oncogene, GTPase)
- PAQR3 (progestin and adipoQ receptor family member 3)
- PALM (paralemmin)
- PEX26 (peroxisomal biogenesis factor 26)
- RAPSN (receptor associated protein of the synapse)
- LOC421690 (vacuolar protein 8-like)
- TMCO3 (transmembrane and coiled-coil domains 3)
- LAMTOR1 (late endosomal/lysosomal adaptor, MAPK and MTOR activator 1)

Further genes annotated to more specific terms (8):
- HIP1 (huntingtin interacting protein 1)
- ACTR1A (ARP1 actin-related protein 1 homolog A, centractin alpha)
- SYNE3 (spectrin repeat containing nuclear envelope family member)
- AKAP6 (A-kinase anchoring protein 6)
- JUP (junction plakoglobin)
- HIP1R (huntingtin interacting protein 1 related)
- DCTN2 (dynactin subunit 2)
- SYNE2 (spectrin repeat containing nuclear envelope protein 2)
